TG(20:3n6/18:1(11Z)/18:4(6Z,9Z,12Z,15Z))
Homo sapiens, Harmonizome dataset HMDB Metabolites of Enzymes

Link: http://www.hmdb.ca/metabolites/HMDB53767
Set type: metabolite
Association: protein-metabolite associations by manual literature curation
Measurement: association by literature curation

Genes (34):
- APOA1 (apolipoprotein A1)
- APOA4 (apolipoprotein A4)
- APOA5 (apolipoprotein A5)
- APOB (apolipoprotein B)
- APOC3 (apolipoprotein C3)
- APOE (apolipoprotein E)
- CD36 (CD36 molecule (CD36 blood group))
- CEL (carboxyl ester lipase)
- CES1 (carboxylesterase 1)
- CETP (cholesteryl ester transfer protein)
- CPT1A (carnitine palmitoyltransferase 1A)
- CPT1B (carnitine palmitoyltransferase 1B)
- CPT2 (carnitine palmitoyltransferase 2)
- DGAT1 (diacylglycerol O-acyltransferase 1)
- DGAT2 (diacylglycerol O-acyltransferase 2)
- LIPA (lipase A, lysosomal acid type)
- LIPC (lipase C, hepatic type)
- LIPE (lipase E, hormone sensitive type)
- LIPF (lipase F, gastric type)
- LIPG (lipase G, endothelial type)
- LPL (lipoprotein lipase)
- MGLL (monoglyceride lipase)
- MOGAT1 (monoacylglycerol O-acyltransferase 1)
- MOGAT2 (monoacylglycerol O-acyltransferase 2)
- MOGAT3 (monoacylglycerol O-acyltransferase 3)
- MTTP (microsomal triglyceride transfer protein)
- P4HB (prolyl 4-hydroxylase subunit beta)
- PLB1 (phospholipase B1)
- PNLIP (pancreatic lipase)
- PNLIPRP1 (pancreatic lipase related protein 1)
- PNLIPRP2 (pancreatic lipase related protein 2 (gene/pseudogene))
- PNPLA3 (patatin like domain 3, 1-acylglycerol-3-phosphate O-acyltransferase)
- PNPLA4 (patatin like domain 4, phospholipase and triacylglycerol lipase)
- SLC27A1 (solute carrier family 27 member 1)
